Organism: Danio rerio
Source: Gene Ontology annotations
Aspect: biological process
Evidence codes: ISS sequence or structural similarity

Genes annotated directly (1):
- urod (uroporphyrinogen decarboxylase): involved in, ISS

Further genes annotated to more specific terms (3):
- hmox2b (heme oxygenase 2b)
- hmox1b (heme oxygenase 1b)
- hmox1a (heme oxygenase 1a)

GO term: porphyrin-containing compound catabolic process
The chemical reactions and pathways resulting in the breakdown of any member of a large group of derivatives or analogs of porphyrin. Porphyrin consists of a ring of four pyrrole nuclei linked each to the next at their alpha positions through a methine group.
Identifier: GO:0006787
Parent terms: is a porphyrin-containing compound metabolic process; is a tetrapyrrole catabolic process
Child terms with annotated genes: heme oxidation (3); heme catabolic process (2)
